vestibular neuronitis
Xenopus laevis, Alliance of Genome Resources disease annotations

A inner ear infectious disease caused by a viral infection which involves inflammation of the vestibular nerve. It usually results as a complication of an upper respiratory infection. This causes sudden and severe vertigo, nausea and vomiting. Auditory symptoms are usually absent.

Identifier: DOID:12683
Synonyms: Acute Peripheral Vestibulopathies; Acute Peripheral Vestibulopathy; Acute Vestibular Neuritis; Epidemic Neurolabyrinthitides; Epidemic Neurolabyrinthitis; Episodic Recurrent Vertigo
Parent terms: is a vestibulocochlear nerve disease; is a viral infectious disease
Evidence codes: IEA electronic annotation

Associated genes (4):
- crp.4.L (C-reactive protein, pentraxin-related, gene 4 L homeolog): marker via orthology, IEA based on CRP (Hsa)
- crp.2.L (C-reactive protein, pentraxin-related, gene 2 L homeolog): marker via orthology, IEA based on CRP (Hsa)
- crp.L (C-reactive protein, pentraxin-related L homeolog): marker via orthology, IEA based on CRP (Hsa)
- crp.2.S (C-reactive protein, pentraxin-related, gene 2 S homeolog): marker via orthology, IEA based on CRP (Hsa)
